Organism: Mus musculus
Source: singleCellBase
Tissue: Ovary

Markers, PMID 32294429 (2):
Col1a1, Mgp

Cell type: Interstitial cells, Ovary
Papers: Progesterone Receptor Serves the Ovary as a Trigger of Ovulation and a Terminator of Inflammation
